Gene list: MP_ABNORMAL_FIBROBLAST_MIGRATION
Species: Mus musculus
Database: MSigDB 2026.2.Mm, Mammalian Phenotype Ontology
Description: any anomaly of fibroblast cell migration that is accomplished by extension and retraction of a fibroblast pseudopodium
Exact source: MP:0011706

Members (46):
Wdpcp, Appl2, Zfand5, Ccdc8, Arhgef28, S1pr1, Zyx, Ehd1, Arid5b, Mtss1, Itgb1, Flnb, Ston1, Ncoa3, Cav1, Mrc2, Egfr, Spp1, Tnf, Schip1, Plec, Strip1, Fzr1, Arpc3, Ager,
Pdgfra, Mxra7, Palld, Nono, Usp6nl, Ptk2, Dlc1, Sgpl1, Rapgef1, Appl1, Zfp451, Fndc3b, Nfkb2, Cyld, Syne2, Coro7, Map3k1, Rhob, Arhgef7, Sdc4, Pdgfrb
